# Autosomal recessive cerebellar ataxia with late-onset spasticity ORPHA:352641

Organism: Homo sapiens
Source: Enrichr library Orphanet Augmented 2021
Set type: genes associated with a disease
Resource: http://www.orphadata.org/

Genes (101):
- ACADVL (acyl-CoA dehydrogenase very long chain)
- ACAP3 (ArfGAP with coiled-coil, ankyrin repeat and PH domains 3)
- ACO2 (aconitase 2)
- ADD1 (adducin 1)
- AKAP8L (A-kinase anchoring protein 8 like)
- ATXN7L3 (ataxin 7 like 3)
- BTBD2 (BTB domain containing 2)
- CLSTN3 (calsyntenin 3)
- CPSF1 (cleavage and polyadenylation specific factor 1)
- CTBP1 (C-terminal binding protein 1)
- DCAF8 (DDB1 and CUL4 associated factor 8)
- DENND4B (DENN domain containing 4B)
- DGCR2 (DiGeorge syndrome critical region gene 2)
- DGKQ (diacylglycerol kinase theta)
- DNM2 (dynamin 2)
- ENGASE (endo-beta-N-acetylglucosaminidase)
- ENTPD6 (ectonucleoside triphosphate diphosphohydrolase 6)
- EXOC7 (exocyst complex component 7)
- FAAH (fatty acid amide hydrolase)
- FAM193B (family with sequence similarity 193 member B)
- FAM219B (family with sequence similarity 219 member B)
- FHIP1B (FHF complex subunit HOOK interacting protein 1B)
- GBA2 (glucosylceramidase beta 2)
- GDI1 (GDP dissociation inhibitor 1)
- GGA3 (golgi associated, gamma adaptin ear containing, ARF binding protein 3)
- GGT7 (gamma-glutamyltransferase 7)
- GIGYF1 (GRB10 interacting GYF protein 1)
- GORASP1 (golgi reassembly stacking protein 1)
- HECTD3 (HECT domain E3 ubiquitin protein ligase 3)
- KCTD2 (potassium channel tetramerization domain containing 2)
- KIAA0319L (KIAA0319 like)
- KIFC2 (kinesin family member C2)
- KLC4 (kinesin light chain 4)
- LDB1 (LIM domain binding 1)
- LENG8 (leukocyte receptor cluster member 8)
- LRSAM1 (leucine rich repeat and sterile alpha motif containing 1)
- LZTR1 (leucine zipper like post translational regulator 1)
- MAN2C1 (mannosidase alpha class 2C member 1)
- MAPK8IP3 (mitogen-activated protein kinase 8 interacting protein 3)
- MAU2 (MAU2 sister chromatid cohesion factor)
- MIB2 (MIB E3 ubiquitin protein ligase 2)
- MIGA2 (mitoguardin 2)
- MINK1 (misshapen like kinase 1)
- MZF1 (myeloid zinc finger 1)
- NEURL4 (neuralized E3 ubiquitin protein ligase 4)
- NISCH (nischarin)
- OGDH (oxoglutarate dehydrogenase)
- PANK4 (pantothenate kinase 4 (inactive))
- PI4KA (phosphatidylinositol 4-kinase alpha)
- PICK1 (protein interacting with PRKCA 1)
- PILRB (paired immunoglobin like type 2 receptor beta)
- PPP1R12C (protein phosphatase 1 regulatory subunit 12C)
- PPP6R2 (protein phosphatase 6 regulatory subunit 2)
- PTOV1 (PTOV1 extended AT-hook containing adaptor protein)
- RAB11FIP3 (RAB11 family interacting protein 3)
- RAB40C (RAB40C, member RAS oncogene family)
- REPIN1 (replication initiator 1)
- RGL2 (ral guanine nucleotide dissociation stimulator like 2)
- RHOT2 (ras homolog family member T2)
- RNF123 (ring finger protein 123)
- RNF31 (ring finger protein 31)
- RUSF1 (RUS family member 1)
- RXRB (retinoid X receptor beta)
- SBF1 (SET binding factor 1)
- SCAP (SREBF chaperone)
- SGSM2 (small G protein signaling modulator 2)
- SGSM3 (small G protein signaling modulator 3)
- SH2B1 (SH2B adaptor protein 1)
- SH3GLB2 (SH3 domain containing GRB2 like, endophilin B2)
- SLC25A29 (solute carrier family 25 member 29)
- SLC35E2B (solute carrier family 35 member E2B)
- SMG5 (SMG5 nonsense mediated mRNA decay factor)
- SNRNP70 (small nuclear ribonucleoprotein U1 subunit 70)
- SPPL2B (signal peptide peptidase like 2B)
- SREBF2 (sterol regulatory element binding transcription factor 2)
- STRN4 (striatin 4)
- SUGP2 (SURP and G-patch domain containing 2)
- TAF1C (TATA-box binding protein associated factor, RNA polymerase I subunit C)
- TAOK2 (TAO kinase 2)
- TBC1D17 (TBC1 domain family member 17)
- TESK1 (testis associated actin remodelling kinase 1)
- TMEM129 (transmembrane protein 129, E3 ubiquitin ligase)
- TMEM259 (transmembrane protein 259)
- TMEM94 (transmembrane protein 94)
- TRAPPC14 (trafficking protein particle complex subunit 14)
- TRIM3 (tripartite motif containing 3)
- TSC2 (TSC complex subunit 2)
- TUBGCP6 (tubulin gamma complex component 6)
- ULK3 (unc-51 like kinase 3)
- USP19 (ubiquitin specific peptidase 19)
- VPS39 (VPS39 subunit of HOPS complex)
- WASH2P (WASP family homolog 2, pseudogene)
- WASH7P (WASP family homolog 7, pseudogene)
- WDR6 (WD repeat domain 6)
- WDTC1 (WD and tetratricopeptide repeats 1)
- ZER1 (zyg-11 related cell cycle regulator)
- ZFTRAF1 (zinc finger TRAF-type and ring finger containing 1)
- ZMIZ2 (zinc finger MIZ-type containing 2)
- ZNF513 (zinc finger protein 513)
- ZNF692 (zinc finger protein 692)
- ZSWIM8 (zinc finger SWIM-type containing 8)
